Lymphatic endothelial cell, Skin
Homo sapiens, CellMarker 2.0

Cell Ontology: CL:0002138
Papers: Second-Strand Synthesis-Based Massively Parallel scRNA-Seq Reveals Cellular States and Molecular Features of Human Inflammatory Skin Pathologies. Immunity 2020 (PMID 33053333) | Single cell transcriptomic landscape of diabetic foot ulcers. Nature communications 2022 (PMID 35013299)
Tissue: Skin
Condition: normal

Marker genes (2):
- CCL21 (C-C motif chemokine ligand 21): experiment (PMID 35013299)
- LYVE1 (lymphatic vessel endothelial hyaluronan receptor 1): experiment (PMID 33053333)
